cellular response to cyanide (GO:1903928)
Rattus norvegicus, miEAA, GO Annotations indirect mature

microRNAs (2):
- rno-miR-433-3p
- rno-miR-206-3p
